# intercellular bridge

Organism: Xenopus tropicalis
Source: Gene Ontology annotations
Aspect: cellular component
Evidence codes: IBA biological aspect of ancestor

A direct connection between the cytoplasm of two cells that is formed following the completion of cleavage furrow ingression during cell division. They are usually present only briefly prior to completion of cytokinesis. However, in some cases, such as the bridges between germ cells during their development, they become stabilised.

Genes annotated directly (2):
- tex14 (testis expressed 14, intercellular bridge forming factor): is active in, IBA
- unc119 (unc-119 lipid binding chaperone): is active in, IBA

Identifier: GO:0045171
Parent terms: is a cellular anatomical structure
